Gene list: cellular response to metal ion
Species: Homo sapiens
Database: Harmonizome dataset GO Biological Process Annotations 2023
Description: Any process that results in a change in state or activity of a cell (in terms of movement, secretion, enzyme production, gene expression, etc.) as a result of a metal ion stimulus. (Gene Ontology, GO_0071248)
Link: http://amigo.geneontology.org/amigo/term/GO_0071248
Set type: biological process
Association: gene-biological process associations from curated gene annotations
Measurement: association by literature curation

Genes (136):
- ACER1 (alkaline ceramidase 1)
- ADCY1 (adenylate cyclase 1)
- ADCY7 (adenylate cyclase 7)
- ADCY8 (adenylate cyclase 8)
- ADD1 (adducin 1)
- ADGRV1 (adhesion G protein-coupled receptor V1)
- AKR1C3 (aldo-keto reductase family 1 member C3)
- AKT1 (AKT serine/threonine kinase 1)
- ALOX15 (arachidonate 15-lipoxygenase)
- ALOX5AP (arachidonate 5-lipoxygenase activating protein)
- ANK3 (ankyrin 3)
- AOC1 (amine oxidase copper containing 1)
- AQP1 (aquaporin 1 (Colton blood group))
- AQP2 (aquaporin 2)
- ATP13A2 (ATPase cation transporting 13A2)
- B2M (beta-2-microglobulin)
- BMP6 (bone morphogenetic protein 6)
- BNIP3 (BCL2 interacting protein 3)
- BRAF (B-Raf proto-oncogene, serine/threonine kinase)
- CACNA1A (calcium voltage-gated channel subunit alpha1 A)
- CACNA1H (calcium voltage-gated channel subunit alpha1 H)
- CAMK2D (calcium/calmodulin dependent protein kinase II delta)
- CAPN3 (calpain 3)
- CDH1 (cadherin 1)
- CDKN1B (cyclin dependent kinase inhibitor 1B)
- CDKN2AIP (CDKN2A interacting protein)
- CHP2 (calcineurin like EF-hand protein 2)
- CHUK (component of inhibitor of nuclear factor kappa B kinase complex)
- CLIC4 (CLIC family member 4)
- CLU (clusterin)
- CPNE1 (copine 1)
- CPNE2 (copine 2)
- CPNE3 (copine 3)
- CPNE4 (copine 4)
- CPNE5 (copine 5)
- CPNE6 (copine 6)
- CPNE7 (copine 7)
- CPNE8 (copine 8)
- CPNE9 (copine family member 9)
- CRHBP (corticotropin releasing hormone binding protein)
- CYP11B1 (cytochrome P450 family 11 subfamily B member 1)
- CYP11B2 (cytochrome P450 family 11 subfamily B member 2)
- DAXX (death domain associated protein)
- DLG2 (discs large MAGUK scaffold protein 2)
- DLG4 (discs large MAGUK scaffold protein 4)
- DMTN (dematin actin binding protein)
- DPEP1 (dipeptidase 1)
- ECT2 (epithelial cell transforming 2)
- EGFR (epidermal growth factor receptor)
- F3 (coagulation factor III, tissue factor)
- FBP1 (fructose-bisphosphatase 1)
- FOS (Fos proto-oncogene, AP-1 transcription factor subunit)
- GLRA1 (glycine receptor alpha 1)
- GLRA2 (glycine receptor alpha 2)
- GPLD1 (glycosylphosphatidylinositol specific phospholipase D1)
- GUCA1A (guanylate cyclase activator 1A)
- HFE (homeostatic iron regulator)
- HSF1 (heat shock transcription factor 1)
- HVCN1 (hydrogen voltage gated channel 1)
- IQGAP1 (IQ motif containing GTPase activating protein 1)
- ITPKA (inositol-trisphosphate 3-kinase A)
- ITPKB (inositol-trisphosphate 3-kinase B)
- ITPKC (inositol-trisphosphate 3-kinase C)
- JUN (Jun proto-oncogene, AP-1 transcription factor subunit)
- KCNA1 (potassium voltage-gated channel subfamily A member 1)
- KCNH1 (potassium voltage-gated channel subfamily H member 1)
- LCE1D (late cornified envelope 1D)
- LGMN (legumain)
- LRRK2 (leucine rich repeat kinase 2)
- MAPK1 (mitogen-activated protein kinase 1)
- MAPK3 (mitogen-activated protein kinase 3)
- MAPK8 (mitogen-activated protein kinase 8)
- MAPK9 (mitogen-activated protein kinase 9)
- MCOLN1 (mucolipin TRP cation channel 1)
- MEF2A (myocyte enhancer factor 2A)
- MEF2C (myocyte enhancer factor 2C)
- MMP9 (matrix metallopeptidase 9)
- MT1A (metallothionein 1A)
- MT1B (metallothionein 1B)
- MT1DP (metallothionein 1D, pseudogene)
- MT1E (metallothionein 1E)
- MT1F (metallothionein 1F)
- MT1G (metallothionein 1G)
- MT1H (metallothionein 1H)
- MT1HL1 (metallothionein 1H like 1)
- MT1L (metallothionein 1L (pseudogene))
- MT1M (metallothionein 1M)
- MT1X (metallothionein 1X)
- MT2A (metallothionein 2A)
- MT3 (metallothionein 3)
- MT4 (metallothionein 4)
- NCF1 (neutrophil cytosolic factor 1)
- NEK7 (NIMA related kinase 7)
- NEUROD2 (neuronal differentiation 2)
- NLGN1 (neuroligin 1)
- P2RX4 (purinergic receptor P2X 4)
- PKD2 (polycystin 2, transient receptor potential cation channel)
- PLCG2 (phospholipase C gamma 2)
- PPIF (peptidylprolyl isomerase F)
- PRKAA1 (protein kinase AMP-activated catalytic subunit alpha 1)
- PRKAA2 (protein kinase AMP-activated catalytic subunit alpha 2)
- PRKN (parkin RBR E3 ubiquitin protein ligase)
- PRNP (prion protein (Kanno blood group))
- RASA4 (RAS p21 protein activator 4)
- RASGRP2 (RAS guanyl releasing protein 2)
- RYR1 (ryanodine receptor 1)
- RYR3 (ryanodine receptor 3)
- SCN5A (sodium voltage-gated channel alpha subunit 5)
- SLC12A2 (solute carrier family 12 member 2)
- SLC13A2 (solute carrier family 13 member 2)
- SLC13A5 (solute carrier family 13 member 5)
- SLC25A24 (solute carrier family 25 member 24)
- SLC41A1 (solute carrier family 41 member 1)
- SLFN14 (schlafen family member 14)
- SMPD1 (sphingomyelin phosphodiesterase 1)
- SNCA (synuclein alpha)
- SUMO1 (small ubiquitin like modifier 1)
- SYT1 (synaptotagmin 1)
- SYT10 (synaptotagmin 10)
- SYT11 (synaptotagmin 11)
- SYT13 (synaptotagmin 13)
- SYT15 (synaptotagmin 15)
- SYT17 (synaptotagmin 17)
- SYT2 (synaptotagmin 2)
- SYT3 (synaptotagmin 3)
- SYT4 (synaptotagmin 4)
- SYT5 (synaptotagmin 5)
- SYT6 (synaptotagmin 6)
- SYT7 (synaptotagmin 7)
- SYT8 (synaptotagmin 8)
- SYT9 (synaptotagmin 9)
- TFAP2A (transcription factor AP-2 alpha)
- TFR2 (transferrin receptor 2)
- TIGAR (TP53 induced glycolysis regulatory phosphatase)
- WNT5A (Wnt family member 5A)
- ZNF658 (zinc finger protein 658)
